Organism: Canis lupus familiaris
Source: Gene Ontology annotations
Aspect: molecular function
Evidence codes: IBA biological aspect of ancestor; IEA electronic annotation

Genes annotated directly (1):
- TRMT112: enables, IBA; IEA

GO term: tRNA methyltransferase activator activity
Binds to and increases the activity of a methyltransferase.
Identifier: GO:0141106
Parent terms: is a enzyme activator activity; is a methyltransferase regulator activity
